Organism: Mus musculus
Source: Alliance of Genome Resources disease annotations
Evidence codes: TAS traceable author statement

Associated genes (1):
- Stat3 (signal transducer and activator of transcription 3): implicated, TAS (Stat3<tm1Vpo>) PMID:17289576

Disease: peripartum cardiomyopathy
A dilated cardiomyopathy that is characterized by a weakness of the heart muscle that begins sometime during the final month of pregnancy through about five months after delivery.
Identifier: DOID:9997
Synonyms: antepartum peripartum cardiomyopathy; postpartum peripartum cardiomyopathy
Parent terms: is a dilated cardiomyopathy
